Organism: Mus musculus
Source: Gene Ontology annotations
Aspect: molecular function
Evidence codes: IC inferred by curator; IEA electronic annotation; ISO sequence orthology

Genes annotated directly (4):
- Nt5c (5',3'-nucleotidase, cytosolic): enables, IEA; ISO
- P2ry4 (pyrimidinergic receptor P2Y, G-protein coupled, 4): enables, IC PMID:11259526
- P2ry6 (pyrimidinergic receptor P2Y, G-protein coupled, 6): enables, IC PMID:11259526
- Pola1 (polymerase (DNA directed), alpha 1): enables, ISO

Further genes annotated to more specific terms (7):
- Cad (carbamoyl-phosphate synthetase 2, aspartate transcarbamylase, and dihydroorotase)
- Dctpp1 (dCTP pyrophosphatase 1)
- Dut (deoxyuridine triphosphatase)
- Hsp90aa1 (heat shock protein 90, alpha (cytosolic), class A member 1)
- Hsp90ab1 (heat shock protein 90 alpha (cytosolic), class B member 1)
- Mtpap (mitochondrial poly(A) polymerase)
- Ugp2 (UDP-glucose pyrophosphorylase 2)

GO term: pyrimidine nucleotide binding
Binding to a pyrimidine nucleotide, a pyrimidine nucleoside esterified with (ortho)phosphate.
Identifier: GO:0019103
Parent terms: is a nucleotide binding
Child terms with annotated genes: pyrimidine deoxyribonucleotide binding (2); pyrimidine ribonucleotide binding (5)
